microRNA set: proteasomal protein catabolic process (GO:0010498)
Species: Rattus norvegicus
Database: miEAA, GO Annotations indirect mature

microRNAs (2):
rno-miR-29a-3p, rno-miR-9a-5p
